# ttk (tramtrack)

Organism: Drosophila melanogaster
Source: GTRD 18.06
Method: at least one ChIP-seq meta-cluster of the factor in the promoter, -1000 to +100 bp from the transcription start site

Bound genes (3):
- RhoGAP15B (Rho GTPase activating protein at 15B)
- snoRNA:Me28S-A2564 (ncRNA)
- yem (yemanuclein)
